Organism: Homo sapiens
Source: GenCC gene-disease validity submissions

Genes (1):
- LMNB2 (lamin B2): limited (autosomal recessive, Ambry Genetics); strong (autosomal recessive, Labcorp Genetics (formerly Invitae)) PMID:25954030 PMID:33783721; supportive (autosomal recessive, Orphanet) PMID:25954030

Disease: progressive myoclonic epilepsy type 9
Identifier: MONDO:0014685
